Organism: Xenopus laevis
Source: Alliance of Genome Resources disease annotations
Evidence codes: IEA electronic annotation

Associated genes (12):
- cyp2a6.10.L (cytochrome P450 family 2 subfamily A member 6 gene 10 L homeolog): implicated via orthology, IEA based on CYP2A6 (Hsa)
- cyp2a6.2.L (cytochrome P450 family 2 subfamily a member 6 gene 2 L homeolog): implicated via orthology, IEA based on CYP2A6 (Hsa)
- cyp2a6.2.S (cytochrome P450 family 2 subfamily a member 6 gene 2 S homeolog): implicated via orthology, IEA based on CYP2A6 (Hsa)
- cyp2a6.3.L (cytochrome P450 family 2 subfamily A member 6 gene 3 L homeolog): implicated via orthology, IEA based on CYP2A6 (Hsa)
- cyp2a6.4.L (cytochrome P450 family 2 subfamily A member 6 gene 4 L homeolog): implicated via orthology, IEA based on CYP2A6 (Hsa)
- cyp2a6.5.L (cytochrome P450 family 2 subfamily A member 6 gene 5 L homeolog): implicated via orthology, IEA based on CYP2A6 (Hsa)
- cyp2a6.7.L (cytochrome P450 family 2 subfamily A member 6 gene 7 L homeolog): implicated via orthology, IEA based on CYP2A6 (Hsa)
- cyp2a6.8.L (cytochrome P450 family 2 subfamily A member 6 gene 8 L homeolog): implicated via orthology, IEA based on CYP2A6 (Hsa)
- cyp2a6.9.L (cytochrome P450 family 2 subfamily A member 6 gene 9 L homeolog): implicated via orthology, IEA based on CYP2A6 (Hsa)
- cyp2a6.L (cytochrome P450 family 2 subfamily A member 6 gene 1 L homeolog): implicated via orthology, IEA based on CYP2A6 (Hsa)
- cyp2a6.S (cytochrome P450 family 2 subfamily A member 6 gene 1 S homeolog): implicated via orthology, IEA based on CYP2A6 (Hsa)
- vkorc1.S (vitamin K epoxide reductase complex, subunit 1 S homeolog): implicated via orthology, IEA based on VKORC1 (Hsa)

Disease: warfarin resistance
An inherited metabolic disorder that is characterized by a high tolerance for the drug warfarin.
Identifier: DOID:0080665
Synonyms: Coumarin Resistance; poor metabolism of coumarin
Parent terms: is a inherited metabolic disorder
